transcription preinitiation complex (GO:0097550)
Homo sapiens, miEAA, GO Annotations indirect mature

microRNAs (320):
hsa-miR-2355-5p, hsa-miR-142-5p, hsa-miR-196a-3p, hsa-miR-301a-3p, hsa-miR-5586-3p, hsa-miR-4777-5p, hsa-miR-4662a-5p, hsa-miR-1-3p, hsa-miR-6089, hsa-miR-6831-5p, hsa-miR-4739, hsa-miR-3677-5p, hsa-miR-10a-5p, hsa-miR-520g-3p, hsa-miR-8080, hsa-miR-32-5p, hsa-miR-302b-3p, hsa-miR-526b-3p, hsa-miR-4491, hsa-miR-484, hsa-miR-1285-5p, hsa-miR-519b-3p, hsa-miR-5698, hsa-miR-519a-3p, hsa-miR-548n,
hsa-miR-5093, hsa-miR-5692c, hsa-miR-93-5p, hsa-miR-6799-5p, hsa-miR-6720-5p, hsa-miR-6815-5p, hsa-miR-6825-5p, hsa-miR-4727-3p, hsa-miR-1249-5p, hsa-miR-1276, hsa-miR-30b-3p, hsa-miR-519a-5p, hsa-miR-3655, hsa-miR-3664-5p, hsa-miR-302a-5p, hsa-miR-6869-5p, hsa-miR-302d-3p, hsa-miR-338-5p, hsa-miR-3913-5p, hsa-miR-548az-5p, hsa-miR-6509-3p, hsa-miR-450a-1-3p, hsa-miR-875-3p, hsa-miR-4796-3p, hsa-miR-6857-5p,
hsa-miR-6809-3p, hsa-miR-6851-5p, hsa-miR-6883-5p, hsa-miR-6838-5p, hsa-miR-23b-3p, hsa-miR-548x-5p, hsa-miR-6129, hsa-miR-629-3p, hsa-miR-548p, hsa-miR-2278, hsa-miR-504-3p, hsa-miR-363-3p, hsa-miR-548aq-3p, hsa-miR-4480, hsa-miR-519c-5p, hsa-miR-377-3p, hsa-miR-92a-3p, hsa-miR-548ah-5p, hsa-miR-454-3p, hsa-miR-20a-5p, hsa-miR-7160-3p, hsa-miR-4524b-3p, hsa-miR-583, hsa-miR-6853-3p, hsa-miR-520d-3p,
hsa-miR-512-3p, hsa-miR-103a-3p, hsa-miR-4460, hsa-miR-508-5p, hsa-miR-8485, hsa-miR-1911-5p, hsa-miR-6823-5p, hsa-miR-6504-3p, hsa-miR-4422, hsa-miR-302c-3p, hsa-miR-106b-5p, hsa-miR-6780b-5p, hsa-miR-548j-3p, hsa-miR-106a-5p, hsa-miR-186-3p, hsa-miR-545-3p, hsa-miR-3924, hsa-miR-5002-5p, hsa-miR-520b-3p, hsa-miR-4738-3p, hsa-miR-409-5p, hsa-miR-3688-3p, hsa-miR-16-5p, hsa-miR-26b-5p, hsa-miR-6508-5p,
hsa-miR-1299, hsa-miR-6870-5p, hsa-miR-15b-5p, hsa-miR-130a-5p, hsa-miR-6881-5p, hsa-miR-4639-3p, hsa-miR-219b-3p, hsa-miR-4522, hsa-miR-4747-5p, hsa-miR-192-5p, hsa-miR-4723-5p, hsa-miR-769-5p, hsa-miR-30a-5p, hsa-miR-520c-5p, hsa-miR-5589-3p, hsa-miR-548g-5p, hsa-miR-6822-5p, hsa-miR-517-5p, hsa-miR-3135a, hsa-miR-4524a-3p, hsa-miR-92b-3p, hsa-miR-301b-3p, hsa-miR-197-3p, hsa-miR-195-5p, hsa-miR-181b-5p,
hsa-miR-5692a, hsa-miR-424-5p, hsa-miR-124-3p, hsa-miR-1321, hsa-miR-8067, hsa-miR-4307, hsa-miR-6758-5p, hsa-miR-5589-5p, hsa-miR-5680, hsa-miR-5699-5p, hsa-miR-548t-5p, hsa-miR-4436b-5p, hsa-miR-3689c, hsa-miR-367-3p, hsa-miR-6742-5p, hsa-miR-4776-3p, hsa-miR-4271, hsa-miR-6780a-5p, hsa-miR-26a-5p, hsa-miR-6507-3p, hsa-miR-6512-3p, hsa-miR-877-3p, hsa-miR-106a-3p, hsa-miR-5590-3p, hsa-miR-3609,
hsa-miR-6785-5p, hsa-miR-1273h-5p, hsa-miR-4696, hsa-miR-6794-5p, hsa-miR-15a-5p, hsa-miR-6865-5p, hsa-miR-3150a-3p, hsa-miR-25-3p, hsa-miR-519c-3p, hsa-miR-218-5p, hsa-miR-4738-5p, hsa-miR-6778-3p, hsa-miR-766-3p, hsa-miR-4753-3p, hsa-miR-183-5p, hsa-miR-518d-5p, hsa-miR-619-5p, hsa-miR-33a-5p, hsa-miR-6128, hsa-miR-1277-5p, hsa-miR-302a-3p, hsa-miR-519e-5p, hsa-miR-6127, hsa-miR-3935, hsa-miR-24-3p,
hsa-miR-6763-5p, hsa-miR-518f-5p, hsa-miR-4742-3p, hsa-miR-6856-5p, hsa-miR-140-3p, hsa-miR-296-3p, hsa-miR-6797-5p, hsa-miR-140-5p, hsa-miR-520a-3p, hsa-miR-3658, hsa-miR-520e-3p, hsa-miR-4295, hsa-miR-520h, hsa-miR-6807-5p, hsa-miR-183-3p, hsa-miR-20b-5p, hsa-miR-4716-3p, hsa-miR-17-5p, hsa-miR-192-3p, hsa-miR-7106-5p, hsa-miR-6750-5p, hsa-miR-4789-3p, hsa-miR-92a-1-5p, hsa-miR-519d-3p, hsa-miR-2110,
hsa-miR-4438, hsa-miR-3689b-3p, hsa-miR-6832-5p, hsa-miR-96-5p, hsa-miR-661, hsa-miR-942-5p, hsa-miR-299-3p, hsa-miR-6134, hsa-miR-6501-3p, hsa-miR-181a-2-3p, hsa-miR-95-5p, hsa-miR-1236-3p, hsa-miR-302f, hsa-miR-3162-3p, hsa-miR-3689a-3p, hsa-miR-451b, hsa-miR-6507-5p, hsa-miR-577, hsa-miR-515-5p, hsa-miR-372-3p, hsa-miR-3927-3p, hsa-miR-659-3p, hsa-miR-23a-3p, hsa-miR-342-3p, hsa-miR-320a-3p,
hsa-miR-5089-5p, hsa-miR-130a-3p, hsa-miR-335-5p, hsa-miR-6894-5p, hsa-miR-548ae-3p, hsa-miR-373-3p, hsa-miR-186-5p, hsa-miR-6840-3p, hsa-miR-548f-5p, hsa-miR-19b-3p, hsa-miR-5584-5p, hsa-miR-7977, hsa-miR-3189-5p, hsa-miR-5011-5p, hsa-miR-4432, hsa-miR-4757-5p, hsa-miR-518e-5p, hsa-miR-523-5p, hsa-miR-7-5p, hsa-miR-6133, hsa-miR-6715b-3p, hsa-miR-7111-5p, hsa-miR-548am-3p, hsa-miR-7151-3p, hsa-miR-6077,
hsa-miR-548x-3p, hsa-miR-526a-5p, hsa-miR-663b, hsa-miR-5692b, hsa-miR-590-5p, hsa-miR-522-5p, hsa-miR-296-5p, hsa-miR-1197, hsa-miR-6878-3p, hsa-miR-149-3p, hsa-miR-4725-3p, hsa-miR-4510, hsa-miR-331-3p, hsa-miR-4452, hsa-miR-519b-5p, hsa-miR-122-5p, hsa-miR-548e-5p, hsa-miR-6130, hsa-miR-3944-5p, hsa-miR-3689d, hsa-miR-1206, hsa-miR-4657, hsa-miR-4311, hsa-miR-19a-3p, hsa-miR-497-5p,
hsa-miR-4758-3p, hsa-miR-6744-3p, hsa-miR-4756-5p, hsa-miR-1297, hsa-miR-21-5p, hsa-miR-1827, hsa-miR-4716-5p, hsa-miR-382-5p, hsa-miR-548aj-3p, hsa-miR-4804-3p, hsa-miR-23c, hsa-miR-665, hsa-miR-190a-3p, hsa-miR-3122, hsa-miR-450a-2-3p, hsa-miR-5684, hsa-miR-411-5p, hsa-miR-6506-5p, hsa-miR-548ah-3p, hsa-miR-5196-5p, hsa-miR-5579-3p, hsa-miR-410-3p, hsa-miR-3123, hsa-miR-6513-5p, hsa-miR-6515-3p,
hsa-miR-219a-2-3p, hsa-let-7e-5p, hsa-miR-3666, hsa-miR-6735-3p, hsa-miR-4465, hsa-miR-5697, hsa-miR-6871-5p, hsa-miR-130b-3p, hsa-miR-548aj-5p, hsa-miR-6779-5p, hsa-miR-155-5p, hsa-miR-215-5p, hsa-miR-302e, hsa-miR-4728-5p, hsa-miR-520c-3p, hsa-miR-4731-5p, hsa-miR-6849-3p, hsa-miR-150-5p, hsa-miR-7106-3p, hsa-miR-4642
